Populus tremuloides: curated Gene Ontology annotations
Source: UniProt-GOA
Evidence codes: ISS sequence or structural similarity

isoprene synthase activity (molecular function, GO:0034009)
- ISPS (Isoprene synthase, chloroplastic): enables, ISS

trans-cinnamate 4-monooxygenase activity (molecular function, GO:0016710)
- CYP73A13 (Trans-cinnamate 4-monooxygenase): enables, ISS
